TMTC2 (Homo sapiens): relations recorded in MSigDB transcription factor motif sets

TMTC2 has its expression controlled by CUX1; GFI1; GTF3A; MEIS1; MTF1; MYOD1; NRF1; PAX6; PAX8; POU1F1; POU2F1; POU3F2; PRRX2; PTF1A; SPZ1; TCF3; VSX1.